# CDCA2

Organism: Homo sapiens
Source: miEAA, NPInter mature

microRNAs (8):
- hsa-miR-1224-3p
- hsa-miR-151a-3p
- hsa-miR-151b
- hsa-miR-18a-3p
- hsa-miR-18b-5p
- hsa-miR-196b-3p
- hsa-miR-409-5p
- hsa-miR-4735-5p
